GO term: neurosecretory vesicle
Species: Mus musculus
Database: Gene Ontology annotations
Description: A large cytoplasmic membrane-bounded vesicle with an electron dense granular core, up to 150-200 nm in diameter, found in neurosecretory cells in the hypothalamus.
Identifier: GO:1990008
Parent terms: is a granular vesicle
Aspect: cellular component
Evidence codes: IEA electronic annotation; ISO sequence orthology

Genes annotated directly (1):
- Gnrh1 (gonadotropin releasing hormone 1): located in, ISO; IEA
